# protein/peptide accumulation: decreased (part 3 of 4)

Organism: Saccharomyces cerevisiae S288C
Source: Saccharomyces Genome Database phenotype annotations

Abundance of a specified peptide/protein; production to a certain level.

Genes whose perturbation gives this phenotype, continued:
- STE18: null, classical genetics, steady-state level reduced by 50% due to decreased stability PMID:8995254
- NOP2: unspecified, classical genetics, decrease in the quantity of free 60S subunits and polysomes, with increased halfmer accumulation PMID:23913415; conditional, systematic mutation set, permissive temperature (23°C) PMID:25721128
- RPL4A: dominant negative, classical genetics, reduced steady state levels of 60S subunits, and polysomes PMID:26447800; dominant negative, classical genetics, reduced steady state levels of 60S subunits, and a drastic reduction in polysome content PMID:26447800; null, classical genetics, reduced steady state levels of 60S subunits, and accumulation of half-mer polysomes PMID:26447800
- SRP72 (signal recognition particle subunit SRP72): null, classical genetics PMID:7925282
- CTP1: null, classical genetics, levels of Cox3p, a subunit of complex IV, are reduced by 10% in mitochondrial from the null mutant PMID:38750837; null, classical genetics, levels of Qcr7p, a subunit of complex III, are reduced by ~45% in mitochondrial from the null mutant PMID:38750837; null, classical genetics, levels of Qcr9p, a subunit of complex III, are reduced by ~15% in mitochondrial from the null mutant PMID:38750837; 4 more
- VAM6: null, systematic mutation set PMID:25721128
- POP2: null, homozygous diploid, most cells lack a detectable signal, and remainder have a weak signal at the bud tip PMID:11452010; null, classical genetics, decreased abundance of the Gag major capsid protein of retrotranposon Ty1 virus-like particles PMID:20498295
- CHS5: null, classical genetics PMID:16498409
- GPI8: repressible, classical genetics, Gas1p, a GPI anchored protein, becomes depleted together with Gpi8p PMID:10727241; repressible, classical genetics, accumulation of a heterologous 34 kD band of Yap3p, a GPI anchored plasma membrane protein PMID:10727241; repressible, classical genetics, core glycosylated forms of Cwp1p, a GPI anchored cell wall protein becomes depleted together with Gp PMID:10727241; 1 more
- RKR1: overexpression, classical genetics, plasmid-based duplication of RKR1 (LTN1) results in a significant reduction in aneuploid cells with  PMID:41248159
- MRPL32: null, systematic mutation set, reduced expression of Arg8m, a synthetic Arg8p adapted to the mitochondrial genetic code and integra PMID:32904421
- UPS2: null, classical genetics, nonfermentable carbon source (2% glycerol) PMID:19221197
- REI1: null, classical genetics PMID:18423200
- ACO2: null, systematic mutation set, reduced expression of Arg8m, a synthetic Arg8p adapted to the mitochondrial genetic code and integra PMID:32904421
- BRE5: null, classical genetics, steady state levels of Ktr3p are reduced, due to vacuolar mislocalization; 65% remains relative to w PMID:32673164; null, classical genetics, steady state levels of Ktr3p are reduced to 85% of wt levels, due to vacuolar mislocalization PMID:32673164; null, classical genetics, steady state levels of Mnn4p are reduced to 70% of wt levels in YEPD and 44% in SD media, due to vac PMID:32673164; 1 more
- PWP1: conditional, systematic mutation set, permissive temperature (23°C) PMID:25721128
- ZNG1: null, classical genetics, low zinc | zinc (1μM), abundance is at least 1.5-fold lower in the null mutant grown in zinc-limiting conditions PMID:35584675; null, classical genetics, low zinc | zinc (1μM), abundance is at least 1.5-fold lower in the null mutant grown in zinc-limiting conditions, and at le PMID:35584675; null, classical genetics, low zinc | zinc (1μM), abundance is at least 1.5-fold lower in the null mutant grown in zinc-limiting conditions; includes  PMID:35584675; 1 more
- MNL1: overexpression, classical genetics, accelerated degradation of single-glycan variant (CPY*abcD) of misfolded carboxypeptidase Y (CPY*) t PMID:21700223; overexpression, classical genetics, faster degradation of misfolded carboxypeptidase Y (CPY*) and Erg3p-Myc PMID:27053108
- RAS2: null, classical genetics, phosphate starvation, fail to derepress acid phosphatase after phosphate starvation PMID:2157625
- UGP1: overexpression, classical genetics, sodium arsenate (2mM), significant decrease in Hsp104 foci/aggregates in cells treated with As(V) for 3 and 5 hours PMID:35765185
- RPL40A: null, classical genetics, 5% reduction in quantity of 60S ribosomal subunits PMID:22995916
- RTT109: null, classical genetics PMID:18577595; null, systematic mutation set PMID:19683497
- RRP17: repressible, classical genetics, polysome profile indicates a defect in biogenesis of the large ribosomal subunit PMID:19806183
- SLA2: conditional, classical genetics, permissive temperature (25°C), decreased abundance of Pma1p in the plasma membrane; 60% relative to wildtype PMID:7896828
- NUP116: null, classical genetics, monosome accumulation is also decreased PMID:18724935
- DNM1: null, classical genetics, synthetic minimal with glycerol (2%), significant decrease in the levels of Cox1p, a OXPHOS complex IV subunit, in cells grown under respi PMID:40595511; null, classical genetics, synthetic minimal with glycerol (2%), significant decrease in the levels of Cox2p, a OXPHOS complex IV subunit, in cells grown under respi PMID:40595511
- HRT3: overexpression, classical genetics, reduction in levels and half-life of Nce103p PMID:31789040
- HPM1: null, systematic mutation set PMID:25721128
- RRG9: null, systematic mutation set, reduced expression of Arg8m, a synthetic Arg8p adapted to the mitochondrial genetic code and integra PMID:32904421
- MRF1: null, systematic mutation set, reduced expression of Arg8m, a synthetic Arg8p adapted to the mitochondrial genetic code and integra PMID:32904421
- PEX19: null, classical genetics, newly synthesized peroxisomal membrane proteins (Pxa2p, Pex11p, Pex13p, Pex15p) are rapidly degraded PMID:10637226
- VIR1: null, homozygous diploid, meiosis, ~2-fold decrease in level of Ime1p at 8 and 12 hours in meiosis-inducing conditions PMID:36930734; null, homozygous diploid, meiosis, ~2-fold decrease in level of Ime2p in meiosis-inducing conditions PMID:36930734; null, homozygous diploid, meiosis | cycloheximide (100μg/ml), 2-fold increase in the turnover rate of Kar4p during meiosis PMID:36930734; 6 more
- UBP15: null, classical genetics, Clb5p accumulates to a lower level, and takes longer to reach its relative maximum PMID:25877870; overexpression, classical genetics, decreased accumulation of Hst4p; similar results observed with Npr2p and Hmg2p PMID:30207830
- OMS1: null, systematic mutation set PMID:25721128
- MRX14: conditional, classical genetics, elevated temperature (37°C), decreased abundance of Cox1p due to reduced translation PMID:29160602; conditional, classical genetics, elevated temperature (37°C), decreased abundance of Cox3p due to reduced translation PMID:29160602; conditional, classical genetics, elevated temperature (37°C), reduction in mitochondrial levels of cytochromes a and a3 at the restrictive temperature PMID:29160602
- GLC7 (type 1 serine/threonine-protein phosphatase catalytic subunit GLC7): conditional, systematic mutation set, permissive temperature (23°C) PMID:25721128
- RPL16B: null, systematic mutation set PMID:25721128
- CDC31: conditional, systematic mutation set, permissive temperature (23°C) PMID:25721128
- RDS3: conditional, systematic mutation set, permissive temperature (23°C) PMID:25721128
- RRG8: conditional, classical genetics, permissive temperature (30°C), reduction in mitochondrial levels of cytochromes a and a3 at both permissive and restrictive tempera PMID:30759361; conditional, classical genetics, permissive temperature (30°C), reduction in mitochondrial levels of cytochromes c and c1 at both permissive and restrictive tempera PMID:30759361
- RPB2: conditional, classical genetics, elevated temperature (38°C), RNA polymerase II core enzyme fails to assemble PMID:1715023
- DHH1 (DExD/H-box ATP-dependent RNA helicase DHH1): null, homozygous diploid, nitrogen starvation (SLAD), reduction in the levels of Ste12p to 0.14 that of wt cells under filamentation-inducing conditions PMID:17041186; null, classical genetics, α-factor (10μM), Kar4 protein levels are not induced by treatment with mating pheromone when compared to wt cells PMID:18182159; null, classical genetics, α-factor (10μM), Ste12 protein levels are not induced by treatment with mating pheromone when compared to wt cells PMID:18182159; 17 more
- TAF1: conditional, classical genetics, elevated temperature (37°C), decreased recruitment of RNA polymerase II to the RPS5 promoter PMID:12840001; conditional, classical genetics, elevated temperature (37°C), decreased recruitment of TBP to the RPS5 promoter PMID:12840001
- REC102: null, homozygous diploid, 4 hours in meiosis PMID:15044957
- NPR3: null, classical genetics, mild but noticeable decrease in the expression of Yap1p PMID:38416461
- EAP1 (Eap1p): null, classical genetics, reduction in the levels of Ste12p to ~ 0.3 that of wt cells PMID:30136257; null, classical genetics, nitrogen starvation, reduction the levels of Atg13p after 6 hrs of nitrogen starvation PMID:30973873; reduction of function, classical genetics, nitrogen starvation, reduced levels of Atg1p after 6 hrs of nitrogen starvation PMID:30973873; 1 more
- PEX39: null, classical genetics, large reduction of the levels of Pex7p, but not Pex5p and Pex18p PMID:40739340; reduction of function, classical genetics, large reduction of the levels of Pex7p PMID:40739340
- SKP1: conditional, classical genetics, semi-permissive temperature (30°C) PMID:19942853
- DJP1: null, classical genetics, reduced levels of mitochondrial inner membrane protein Oxa1p relative to wt and strong precursor acc PMID:30213914; null, classical genetics, steady-state levels of multiple mitochondrial proteins are reduced including: Cox11p, Ilv5p, Mia40p, PMID:30213914
- TGS1: null, classical genetics, decreased abundance of the Gag major capsid protein of retrotranposon Ty1 virus-like particles PMID:20498295
- ALA1: conditional, systematic mutation set, permissive temperature (23°C) PMID:25721128
- RAD61: null, classical genetics PMID:22912589
- CCT4 (chaperonin-containing T-complex subunit CCT4): conditional, systematic mutation set, permissive temperature (23°C) PMID:25721128
- GCN2: null, classical genetics, amino acid deficient media, similar, but less severe effect observed in iron deficient and amino acid deficient media PMID:31937829
- RXT2: null, systematic mutation set PMID:25721128
- FHN1: null, classical genetics, stationary, increased degradation of Vph1p in the vacuolar lumen PMID:33114062
- DMA1 (ubiquitin-conjugating protein DMA1): overexpression, classical genetics, large reduction in the levels of Gcd11p PMID:15319434
- KEI1 (Kei1p): conditional, classical genetics, elevated temperature (37°C), Golgi localization of Aur1p is destabilized and the protein is delivered to the vacuole and degraded PMID:19726565
- VPS75: null, systematic mutation set PMID:19683497
- PEX3: null, classical genetics, newly synthesized peroxisomal membrane proteins (Pxa2p, Pex11p, Pex13p, Pex15p) are rapidly degraded PMID:10637226; null, classical genetics, reduced levels of Inp52p and Pis1p, proteins related to inositol phospholipids, relative to wt PMID:41612055; null, classical genetics, reduced levels of Sam3p, a polyamine uptake transporter, in the null mutamnt PMID:41612055; 1 more
- SIR2: overexpression, classical genetics PMID:26329457; null, classical genetics, YPD | post-diauxic, reduced expression of the Ahp1p, a protein involved in oxidative defense, in post-diauxic phase cell PMID:38029141
- RIX7: conditional, classical genetics PMID:18559667
- DOA4: null, systematic mutation set, reduced expression of Arg8m, a synthetic Arg8p adapted to the mitochondrial genetic code and integra PMID:32904421
- HGH1: null, classical genetics PMID:30876804
- CAP2: null, classical genetics PMID:1447293
- CDC48: activation, classical genetics, significant proteasome-dependent increase in the degradation of Ths1p PMID:31954512
- VMA3: null, systematic mutation set, reduced expression of Arg8m, a synthetic Arg8p adapted to the mitochondrial genetic code and integra PMID:32904421
- NEJ1: null, classical genetics, bleomycin, decreased accumulation of Clb3p in nocodazole-arrested cells treated with DNA damaging agent bleomyc PMID:34244791
- PMT4: null, classical genetics, degradation enhanced PMID:21231968
- RPL2A: null, systematic mutation set PMID:25721128
- ATP1: null, classical genetics, accumulation of Atp8p is also decreased PMID:19841266; null, classical genetics, Significantly reduced signal compared to wild-type strains after 7 days of glucose depletion PMID:38096056
- VMA5: null, systematic mutation set, reduced expression of Arg8m, a synthetic Arg8p adapted to the mitochondrial genetic code and integra PMID:32904421
- MRPL38: null, systematic mutation set, reduced expression of Arg8m, a synthetic Arg8p adapted to the mitochondrial genetic code and integra PMID:32904421
- MUM2: null, homozygous diploid, meiosis | cycloheximide (100μg/ml), increase in the turnover rate of Kar4p during meiosis PMID:36930734; null, homozygous diploid, sporulation | meiosis, strong reduction in the levels of Ime4p relative to wt in meiotic cells PMID:37490041; null, homozygous diploid, sporulation | meiosis, strong reduction in the levels of Kar4p relative to wt in meiotic cells PMID:37490041; 2 more
- OXA1: null, systematic mutation set, reduced expression of Arg8m, a synthetic Arg8p adapted to the mitochondrial genetic code and integra PMID:32904421
- RIO1: dominant negative, classical genetics PMID:24948609; overexpression, classical genetics PMID:24948609
- TOM6: null, systematic mutation set, reduced expression of Arg8m, a synthetic Arg8p adapted to the mitochondrial genetic code and integra PMID:32904421
- NCE102 (Nce102p): null, classical genetics, stationary, increased degradation of Vph1p in the vacuolar lumen PMID:33114062
- PIK1: conditional, classical genetics, permissive temperature (26°C) PMID:15691741
- SYM1: null, classical genetics, galactose (2%) | elevated temperature (37°C), 66% reduction in the levels of mitochondrial respiratory chain cIII-specific subunit Rip1p during he PMID:36791826; null, classical genetics, galactose (2%) | elevated temperature (37°C), 74% reduction in the levels of mitochondrial respiratory chain cII-specific subunit Sdh2p during hea PMID:36791826; null, classical genetics, galactose (2%) | elevated temperature (37°C), reduction in the levels of native respiratory chain complex II, and supercomplexes III2IV2, and III2 PMID:36791826
- TIM23: conditional, systematic mutation set, permissive temperature (23°C) PMID:25721128; conditional, classical genetics, elevated temperature (37°C), steady-state level of Mcp3p is reduced in the mitochondria PMID:27226123
- RPT6: conditional, classical genetics, elevated temperature (37°C) PMID:25042801
- ACL4: null, classical genetics, reduced levels of free 60S subunits, accumulation of half-mer polysomes and decrease in overall poly PMID:26447800
- ELO3: null, classical genetics, steady-state levels reduced; ~ 40-60% PMID:22553352; null, classical genetics, α-factor (20μg/ml), no increase in the levels of Fus3p in the presence of α-factor (bar1 mutant background) as opposed t PMID:28745545
- REA1: conditional, classical genetics, elevated temperature (37°C), significant reduction in 60S ribosomal subunits, relative to 40S and appearance of half-mer polysome PMID:15528184; repressible, classical genetics, significant reduction in 60S ribosomal subunits, relative to 40S and appearance of half-mer polysome PMID:15528184
- COY1 (CCAAT displacement transcription factor COY1): null, systematic mutation set, reduced expression of Arg8m, a synthetic Arg8p adapted to the mitochondrial genetic code and integra PMID:32904421
- CYM1: null, classical genetics PMID:30938873
- DEP1: null, classical genetics, post-log phase (late in diauxic shift) PMID:23689130
- GUP1: null, classical genetics, decreased quantity of mannoproteins from 39.0% to 27% in the null mutant PMID:17042752; null, classical genetics, Por1p levels in the null mutant are 60% lower than in wt cells PMID:30184078
- IPT1: null, classical genetics, steady-state levels reduced; ~ 40-60% PMID:22553352
- RPL10: unspecified, classical genetics, polysome and mature 80S ribosome levels are decreased; similar results with T-ALL associated allele  PMID:23263491
- COI1: null, classical genetics, reduction in the levels of mitochondrial carrier proteins Aac1p and Pic2p PMID:28794267; null, classical genetics, reduction in the levels of mitochondrial matrix protein Aco1p PMID:28794267; null, classical genetics, reduction in the steady-state levels of mitochondrial respiratory complex components Cox2p, Qcr6p an PMID:28794267
- HER2: null, systematic mutation set, reduced expression of Arg8m, a synthetic Arg8p adapted to the mitochondrial genetic code and integra PMID:32904421
- IPA1: null, classical genetics, reduced quantity of Ysh1p, a C/P complex subunit PMID:32009536
- GLE1: conditional, classical genetics, elevated temperature (37°C), monosomes are increased while polysomes are decreased PMID:18724935; conditional, systematic mutation set, permissive temperature (23°C) PMID:25721128
- CTR9: null, systematic mutation set, reduced expression of Arg8m, a synthetic Arg8p adapted to the mitochondrial genetic code and integra PMID:32904421
- RPL40B: null, classical genetics, 5% reduction in quantity of 60S ribosomal subunits PMID:22995916
- COX23: null, classical genetics PMID:19703468
- ASA1: conditional, classical genetics, permissive temperature (30°C) PMID:21552543
- CDC7: conditional, classical genetics, G2/M phase | permissive temperature (25°C) | nocodazole (20µ, reduction in the levels of Cse4p in G2/M phase at both permissive and non-permissive temperatures PMID:34432494; conditional, classical genetics, S phase | permissive temperature (25°C) | hydroxyurea (0.2M), reduction in the levels of Cse4p in S phase at both permissive and non-permissive temperatures PMID:34432494
- ATP12: null, classical genetics, accumulation of Atp8p is also decreased PMID:19841266
- FCF1 (rRNA-processing protein FCF1): repressible, classical genetics, polysome profile indicates a defect in biogenesis of the small ribosomal subunit PMID:19806183
- RIE1: overexpression, classical genetics, significant decrease in the levels of Cln3p PMID:33480968
- CYT2: null, systematic mutation set PMID:25721128
- PGA2: repressible, classical genetics, slightly decreased levels of mature Gas1p PMID:16943325
- YBR062C: null, classical genetics, 30% reduction in the levels of Ure2p in the null mutant relative to wt; reduced by ~70% in cells tre PMID:41801246
- CLB2: unspecified, classical genetics, significant reduction in expression levels of Clb2p in the ZIP code mutant compared to wt PMID:41298462
- HSP82: unspecified, classical genetics, expression of porin is significantly lower relative to wt in log phase, during the diauxic shift and PMID:37068581
- HAP3: reduction of function, classical genetics PMID:2182199; null, classical genetics, long-term YPD cultures in stationary phase, 5-15% relative to wild-type cells PMID:15948967
- QRI5: null, systematic mutation set, reduced expression of Arg8m, a synthetic Arg8p adapted to the mitochondrial genetic code and integra PMID:32904421
- CTK1: null, classical genetics, Pol II levels are 50-70% of wild-type PMID:25120264
- MSS51: reduction of function, classical genetics PMID:23217259
- LAG2: null, classical genetics, Sic1p and Cln2p also show decreased accumulation, which is measured as a decrease in protein stabili PMID:19763088
- SLT2: null, classical genetics PMID:19633265
- BSP1: null, classical genetics, reduction in the quantity of Twf1p relative to wt PMID:38088874
- UBX2: null, classical genetics, 40% and 50% drop of the Ole1p enzyme level in comparison to wild-type cells PMID:23891562
- SUI3: conditional, classical genetics, elevated temperature (36°C), almost complete loss of polysomes and accumulation of 80S monosomes PMID:16449648
- RPO41: reduction of function, classical genetics PMID:18622616
- POR1: reduction of function, classical genetics PMID:40715117
- SKI7: overexpression, classical genetics PMID:10074137
- PPA2 (inorganic diphosphatase PPA2): null, classical genetics, depletion of mitochondrial proteins; similar results with Abf2p and Por1p PMID:27523598
- RIX1: conditional, classical genetics, elevated temperature (37°C), significant reduction in 60S ribosomal subunits, relative to 40S and appearance of half-mer polysome PMID:15528184
- AFG3: null, classical genetics, reduction in mature form and precursor accumulates PMID:19019989
- NOG2: dominant negative, classical genetics, reduction in the quantity of free 60S ribosomal subunits, and increased half-mer polysomes, especial PMID:24240281; conditional, systematic mutation set, permissive temperature (23°C) PMID:25721128
- NAT5: null, classical genetics PMID:17541948
- MRX9: overexpression, classical genetics, decreased accumulation of newly synthesized Cox1p with a 3-fold decrease in the steady-state levels  PMID:35779633
- HRR25: reduction of function, classical genetics, raffinose, dramatic reduction in Cox2p protein levels when grown on raffinose; suppressed by PUF3 deletion PMID:32317286; reduction of function, classical genetics, raffinose, dramatic reduction in Cox3p protein levels when grown on raffinose; suppressed by PUF3 deletion PMID:32317286; reduction of function, classical genetics, raffinose, small reduction in Aco1p protein levels when grown on raffinose; suppressed by PUF3 deletion PMID:32317286; 1 more
- GGC1: null, systematic mutation set, reduced expression of Arg8m, a synthetic Arg8p adapted to the mitochondrial genetic code and integra PMID:32904421
- LDB16: null, classical genetics, levels of Pet10p, Ubx2p and Erg6p are reduced in the lipid droplet fraction PMID:24434579; null, classical genetics, early stationary phase, reduction or absence of most lipid droplet proteins, including Osw5p, Pet10p, Tgl1p and Yeh1p PMID:26572621
- HSP104: activation, classical genetics, eliminates cytoplasmic TDP-43 aggregates PMID:24439375
- EGT2: null, systematic mutation set, reduced expression of Arg8m, a synthetic Arg8p adapted to the mitochondrial genetic code and integra PMID:32904421
- CUS2: null, systematic mutation set, reduced expression of Arg8m, a synthetic Arg8p adapted to the mitochondrial genetic code and integra PMID:32904421
- POS5: null, systematic mutation set, reduced expression of Arg8m, a synthetic Arg8p adapted to the mitochondrial genetic code and integra PMID:32904421
- VTC5: null, classical genetics, levels of Pho84p are reduced by 70% PMID:27587415; null, classical genetics, vacuolar levels of Vtc2p, Vtc3p, and Vtc4p are reduced, possibly due to defective sorting of the VTC PMID:27587415
- BAS1: null, systematic mutation set PMID:25721128
- GEP3: null, classical genetics, polysome profile indicates a defect in biogenesis of the mitochondrial small ribosomal subunit PMID:22621929; null, systematic mutation set, reduced expression of Arg8m, a synthetic Arg8p adapted to the mitochondrial genetic code and integra PMID:32904421
- ENP2: repressible, classical genetics, polysome profile indicates a defect in biogenesis of the small ribosomal subunit PMID:19806183
- MYO1: null, classical genetics, reduction in the levels of Spa2p, a cell polarization protein PMID:11839781; null, classical genetics, severe reduction in levels of Bud3p, a protein involved in assembly of the axial landmark PMID:11839781; null, classical genetics, severe reduction in levels of Bud4p, a protein involved in assembly of the axial landmark PMID:11839781
- PET117: null, classical genetics, steady state levels of cytochrome C oxidase subunits (Cox1p, Cox2p and Cox3p) are dramatically decre PMID:27998984
- OTU2: overexpression, classical genetics, decreased accumulation of Hmg2p PMID:30207830
- UBP8 (ubiquitin-specific protease UBP8): overexpression, classical genetics, decreased accumulation of Cln1p PMID:30207830; null, classical genetics, decrease in Por1p abundance in an old vs a newly constructed null mutant PMID:35626719
- VPS36: null, classical genetics, percentage of cells with aggregates PMID:22880132
- SNT1: null, classical genetics, significant decrease in the production of heterologously expressed Aspergillus oryzae α-amylase in t PMID:35508267
- PLS1: null, classical genetics, significant reduction in the abundance of Lys1p relative to the control PMID:35563734
- KEX1: null, systematic mutation set, reduced expression of Arg8m, a synthetic Arg8p adapted to the mitochondrial genetic code and integra PMID:32904421
- RPS20: conditional, classical genetics, reduced polysome/80S monosome ratio PMID:32790018
- NOP8: repressible, classical genetics PMID:9891085
- FUS3: null, classical genetics, alpha-factor PMID:12878605
- NEW1: null, classical genetics, reduced temperature (20°C), polysome profile indicates a defect in biogenesis of the small ribosomal subunit PMID:19806183; null, systematic mutation set PMID:25721128
- ATP7: null, systematic mutation set, reduced expression of Arg8m, a synthetic Arg8p adapted to the mitochondrial genetic code and integra PMID:32904421
- PIB2: null, systematic mutation set, reduced expression of Arg8m, a synthetic Arg8p adapted to the mitochondrial genetic code and integra PMID:32904421
- SDH7: null, classical genetics PMID:24954417
- PNG1: null, classical genetics, half-life shorter in mutant than wild-type cells PMID:16401726
- MGA2: null, classical genetics, 40% and 50% drop of the Ole1p enzyme level in comparison to wild-type cells PMID:23891562
- COQ8: null, classical genetics PMID:10760477; null, classical genetics, decreased abundance of complex Q-like proteins such as: Coq9p, Coq7p, Coq6p, Coq5p, Coq4p, Coq3p dur PMID:27499294
- YAR1 (Yar1p): null, classical genetics, Mutant showed a reduced 40S peak and a drastically increased free 60S peak, both characteristic of 4 PMID:22570489
- MDL2: null, systematic mutation set, reduced expression of Arg8m, a synthetic Arg8p adapted to the mitochondrial genetic code and integra PMID:32904421
- IFM1: null, systematic mutation set, reduced expression of Arg8m, a synthetic Arg8p adapted to the mitochondrial genetic code and integra PMID:32904421
- TAF9 (chromatin modification protein): conditional, classical genetics, elevated temperature (37°C), decreased recruitment of RNA polymerase II to the RPS5 promoter PMID:12840001; conditional, classical genetics, elevated temperature (37°C), decreased recruitment of TBP to the RPS5 promoter PMID:12840001

Child terms with annotated genes: protein/peptide accumulation: decreased (Calcofluor White) (1); protein/peptide accumulation: decreased (ethanol) (8); protein/peptide accumulation: decreased (methyl methanesulfonate) (34); protein/peptide accumulation: decreased (hydrogen peroxide) (11); protein/peptide accumulation: decreased (cycloheximide) (3); protein/peptide accumulation: decreased (2-hydroxypropanoic acid) (2); protein/peptide accumulation: decreased (glucitol) (1); protein/peptide accumulation: decreased (lithium chloride) (5); protein/peptide accumulation: decreased (glycerol) (1); protein/peptide accumulation: decreased (1,4-dithiothreitol) (1); protein/peptide accumulation: decreased ((S)-azetidine-2-carboxylic acid) (2); protein/peptide accumulation: decreased (nocodazole) (1); protein/peptide accumulation: decreased (sodium chloride) (3); protein/peptide accumulation: decreased (L-1,4-dithiothreitol) (1); protein/peptide accumulation: decreased (dimethyl diselenide) (2); protein/peptide accumulation: decreased (sirolimus) (2); protein/peptide accumulation: decreased (chlorpromazine) (1); protein/peptide accumulation: decreased (N-(3-oxododecanoyl)-L-homoserine lactone) (1); protein/peptide accumulation: decreased (oleic acid) (1); protein/peptide accumulation: decreased (patulin) (1); protein/peptide accumulation: decreased (bisphenol A) (1); protein/peptide accumulation: decreased (4-nitroquinoline N-oxide) (1); protein/peptide accumulation: decreased (amitrole) (1)
